Relations of Homo sapiens ELP4 in MSigDB transcription factor motif sets, through Pathway Commons

ELP4 has its expression controlled by ALX1; CDX2; HAND1; LHX3; MYOD1; PAX2; POU2F1; REPIN1; TRAF4; UBP1; VSX1.